Compound: 7,8,2'-TRIHYDROXYFLAVONE
Species: Homo sapiens
Database: DGIdb

Targets (11):
- ALDH1A1 (aldehyde dehydrogenase 1 family member A1): DTC
- APEX1 (apurinic/apyrimidinic endodeoxyribonuclease 1): DTC
- CYP2C19 (cytochrome P450 family 2 subfamily C member 19): DTC
- CYP2C9 (cytochrome P450 family 2 subfamily C member 9): DTC
- CYP2D6 (cytochrome P450 family 2 subfamily D member 6 (gene/pseudogene)): DTC
- HPGD (15-hydroxyprostaglandin dehydrogenase): DTC
- HSD17B10 (hydroxysteroid 17-beta dehydrogenase 10): DTC
- KDM4E (lysine demethylase 4E): DTC
- MAPT (microtubule associated protein tau): DTC
- POLK (DNA polymerase kappa): DTC
- RECQL (RecQ like helicase): DTC
